Set: Uranostaphyloschisis
Species: Homo sapiens
Database: Enrichr library GeDiPNet 2023
Set type: genes associated with a disease
Resource: http://gedipnet.bicnirrh.res.in/

Genes (21):
- CHN1 (chimerin 1)
- COL11A1 (collagen type XI alpha 1 chain)
- FGF14 (fibroblast growth factor 14)
- GMNN (geminin DNA replication inhibitor)
- GNB1 (G protein subunit beta 1)
- INPP5E (inositol polyphosphate-5-phosphatase E)
- IRF6 (interferon regulatory factor 6)
- LRRC32 (leucine rich repeat containing 32)
- NFIA (nuclear factor I A)
- NIPBL (NIPBL cohesin loading factor)
- NSD1 (nuclear receptor binding SET domain protein 1)
- PALB2 (partner and localizer of BRCA2)
- PAX6 (paired box 6)
- PGAP3 (post-GPI attachment to proteins phospholipase 3)
- SATB2 (SATB homeobox 2)
- SLC2A1 (solute carrier family 2 member 1)
- SRD5A3 (steroid 5 alpha-reductase 3)
- TGFBR2 (transforming growth factor beta receptor 2)
- TMCO1 (transmembrane and coiled-coil domains 1)
- TUBA1A (tubulin alpha 1a)
- WFS1 (wolframin ER transmembrane glycoprotein)
